Organism: Rattus norvegicus
Source: miEAA, miRWalk GO mature

microRNAs (3):
rno-miR-1-3p, rno-miR-206-3p, rno-miR-320-3p

microRNA set: GO0048468 cell development
